KIFC3 (Homo sapiens): relations recorded in MSigDB transcription factor motif sets

KIFC3 has its expression controlled by HNF4A; REPIN1; SPI1; TEAD1.